GO term: folic acid-containing compound biosynthetic process
Species: Mus musculus
Database: Gene Ontology annotations
Description: The chemical reactions and pathways resulting in the formation of folic acid and its derivatives.
Identifier: GO:0009396
Synonyms: folate and derivative biosynthesis; folate and derivative biosynthetic process; folate-containing compound biosynthesis; folate-containing compound biosynthetic process; folic acid and derivative biosynthesis; folic acid and derivative biosynthetic process
Parent terms: is a folic acid-containing compound metabolic process; is a modified amino acid biosynthetic process; is a pteridine-containing compound biosynthetic process
Child terms with annotated genes: tetrahydrofolate biosynthetic process (19); tetrahydrofolylpolyglutamate biosynthetic process (1)
Aspect: biological process
Evidence codes: IBA biological aspect of ancestor; IEA electronic annotation

Genes annotated directly (3):
- Mthfs (5, 10-methenyltetrahydrofolate synthetase): involved in, IBA
- Fpgs (folylpolyglutamyl synthetase): involved in, IEA
- Mthfsl (5, 10-methenyltetrahydrofolate synthetase-like): involved in, IBA

Further genes annotated to more specific terms (17):
- Tyms (thymidylate synthase)
- Mthfd1 (methylenetetrahydrofolate dehydrogenase (NADP+ dependent), methenyltetrahydrofolate cyclohydrolase, formyltetrahydrofolate synthase)
- Mthfd2 (methylenetetrahydrofolate dehydrogenase (NAD+ dependent), methenyltetrahydrofolate cyclohydrolase)
- Atic (5-aminoimidazole-4-carboxamide ribonucleotide formyltransferase/IMP cyclohydrolase)
- Gch1 (GTP cyclohydrolase 1)
- Folr1 (folate receptor alpha)
- Aldh1l1 (aldehyde dehydrogenase 1 family, member L1)
- Shmt2 (serine hydroxymethyltransferase 2 (mitochondrial))
- Slc46a1 (solute carrier family 46, member 1)
- Shmt1 (serine hydroxymethyltransferase 1 (soluble))
- Mthfd2l (methylenetetrahydrofolate dehydrogenase (NADP+ dependent) 2-like)
- Sardh (sarcosine dehydrogenase)
- Dmgdh (dimethylglycine dehydrogenase precursor)
- Dhfr (dihydrofolate reductase)
- Mthfr (methylenetetrahydrofolate reductase)
- Mthfd1l (methylenetetrahydrofolate dehydrogenase (NADP+ dependent) 1-like)
- Ftcd (formiminotransferase cyclodeaminase)
